macular corneal dystrophy
Homo sapiens, Alliance of Genome Resources disease annotations

A corneal dystrophy that is characterized by corneal haze, bilateral loss of vision, eventually necessitating corneal transplantation resulting from progressive punctate opacities in the cornea.

Identifier: DOID:2565
Synonyms: corneal dystrophy, macular type; corneal macular dystrophies; Fehr corneal dystrophy; Groenouw type II corneal dystrophy; MCD
Parent terms: is a stromal dystrophy
Evidence codes: IAGP association of genotype and phenotype; IEA electronic annotation

Associated genes (3):
- CHST5 (carbohydrate sulfotransferase 5): implicated via orthology, IEA based on chst6 (Dre)
- CHST4 (carbohydrate sulfotransferase 4): implicated via orthology, IEA based on chst6 (Dre)
- CHST6 (carbohydrate sulfotransferase 6): implicated via orthology, IEA based on chst6 (Dre) | implicated, IAGP
